18332228-Table2
Homo sapiens, Harmonizome dataset GeneSigDB Published Gene Signatures

Study: PMID:18332228
Link: http://genesigdb.org/genesigdb/signaturedetail.jsp?signatureId=18332228-Table2
Set type: PubMedID
Association: gene-PubMedID associations by PubMedID of publication reporting gene signature
Measurement: association by data aggregation

Genes (33):
ACSL1, ADAMTS4, AEBP1, AKR1C2, ANKH, BGN, CAMK2N1, CDKN2B, CKB, CLU, CMTM3, COL8A1, COL8A2, CRYAB, DDIT4L, DKK1, ENPP1, FOSB, G0S2, IL11, ISLR, IVNS1ABP, LRRC17, MASP1, MFAP4,
OLFML2B, PMEPA1, RAP2A, RASD1, RUNX1, SDC1, TCF4, TGFB3
